GO term: positive regulation of immature T cell proliferation in thymus
Species: Rattus norvegicus
Database: Gene Ontology annotations
Description: Any process that activates or increases the frequency, rate or extent of immature T cell proliferation in the thymus.
Identifier: GO:0033092
Synonyms: positive regulation of thymic T cell proliferation; positive regulation of thymocyte cell proliferation; positive regulation of thymocyte proliferation
Parent terms: is a regulation of immature T cell proliferation in thymus; is a positive regulation of immature T cell proliferation
Regulates: positively regulates immature T cell proliferation in thymus
Aspect: biological process
Evidence codes: IBA biological aspect of ancestor; IDA direct assay; ISO sequence orthology; ISS sequence or structural similarity

Genes annotated directly (5):
- Bmi1 (BMI1 proto-oncogene, polycomb ring finger): involved in, ISO
- Foxp3 (forkhead box P3): acts upstream of or within, ISO
- Il1a (interleukin 1 alpha): involved in, IBA
- Il1b (interleukin 1 beta): involved in, IDA PMID:8590311; IBA
- Shh (sonic hedgehog signaling molecule): involved in, ISS; ISO
